Organism: Homo sapiens
Source: Probes & Drugs

Targets (4):
- FTL (ferritin light chain): biochemical pActivity 4.8
- ALDH1A1 (aldehyde dehydrogenase 1 family member A1): biochemical pActivity 6.0
- TGR: biochemical pActivity 5.15
- AMPC: biochemical pActivity 6.15

Compound: WAY-340424
